Organism: Homo sapiens
Source: Human Phenotype Ontology gene annotations

Genes with this phenotype in their diseases (1):
- CNTNAP2 (contactin associated protein 2): cortical dysplasia-focal epilepsy syndrome (OMIM:610042, 3/34)

Phenotype: Focal impaired awareness emotional seizure with fear/anxiety/panic
Focal emotional seizure with anxiety, fear or panic as an expressed or observed emotion at the outset of the seizure, in which awareness is partially or fully impaired at some point during the seizure.
Identifier: HP:0032752
Parent terms: is a Focal emotional seizure with fear/anxiety/panic; is a Focal impaired awareness emotional seizure
